Gene list: LAMELLAR ICHTHYOSIS
Species: Homo sapiens
Database: Enrichr library ClinVar 2025
Set type: genes associated with a disease
Resource: https://www.ncbi.nlm.nih.gov/clinvar/

Genes (9):
NIPAL4 ALOX12B ABCA12 TGM1 CYP4F22 PNPLA1 ALOXE3 SDR9C7 SLC27A4
